Organism: Rattus norvegicus
Source: Gene Ontology annotations
Aspect: biological process
Evidence codes: IEA electronic annotation; ISO sequence orthology; ISS sequence or structural similarity

Genes annotated directly (4):
- Otud6a (OTU deubiquitinase 6A): involved in, IEA; ISO
- Zranb1 (zinc finger RANBP2-type containing 1): involved in, IEA; ISO
- Yod1 (YOD1 deubiquitinase): involved in, ISS; ISO
- Usp38 (ubiquitin specific peptidase 38): involved in, IEA; ISO

GO term: protein K33-linked deubiquitination
A protein deubiquitination process in which a K33-linked ubiquitin chain, i.e. a polymer of ubiquitin formed by linkages between lysine residues at position 33 of the ubiquitin monomers, is removed from a protein.
Identifier: GO:1990168
Parent terms: is a protein deubiquitination
